Organism: Homo sapiens
Source: DSigDB
Evidence: Therapeutic Target Database

Inhibitor (7):
- HTR3A (5-hydroxytryptamine receptor 3A)
- HTR6 (5-hydroxytryptamine receptor 6)
- HTR2A (5-hydroxytryptamine receptor 2A)
- SLC6A4 (solute carrier family 6 member 4)
- HTR3B (5-hydroxytryptamine receptor 3B)
- HTR1D (5-hydroxytryptamine receptor 1D)
- HTR1A (5-hydroxytryptamine receptor 1A)

Compound: quipazine
